Organism: Rattus norvegicus
Source: Alliance of Genome Resources disease annotations
Evidence codes: IEA electronic annotation

Associated genes (1):
- Bfsp1 (beaded filament structural protein 1): implicated via orthology, IEA based on BFSP1 (Hsa)

Disease: cataract 33
A cataract that has material basis in homozygous mutation in the beaded filament structural protein-1 gene (BFSP1) on chromosome 20p12.
Identifier: DOID:0110264
Synonyms: BFSP1-RELATED CONDITION; CATARACT 33, MULTIPLE TYPES; cortical cataract 33; CTRCT33
Parent terms: is a autosomal dominant disease; is a autosomal recessive disease; is a cataract
